MHC class I protein binding
Mus musculus, Gene Ontology annotations

Binding to a major histocompatibility complex class I molecule; a set of molecules displayed on cell surfaces that are responsible for lymphocyte recognition and antigen presentation.

Identifier: GO:0042288
Synonyms: major histocompatibility complex class I binding
Parent terms: is a MHC protein binding
Aspect: molecular function
Evidence codes: IBA biological aspect of ancestor; IDA direct assay; IEA electronic annotation; IPI physical interaction; ISO sequence orthology; ISS sequence or structural similarity

Genes annotated directly (15):
- Atp5f1a (ATP synthase F1 subunit alpha): enables, IEA; ISO
- Atp5f1b (ATP synthase F1 subunit beta): enables, IEA; ISO
- Bcap31 (B cell receptor associated protein 31): enables, IPI with PR:P01900 (has input PR:P01900) PMID:15187134
- Cd244a (CD244 molecule A): enables, IBA; ISO
- Cd8b1 (CD8 subunit beta 1): enables, IEA
- Derl1 (Der1-like domain family, member 1): enables, ISS; IEA; ISO
- H2-K1 (histocompatibility 2, K1, K region): enables, IPI with Mfsd6 (has input Mfsd6) PMID:17010536; ISO
- Klra17 (killer cell lectin-like receptor, subfamily A, member 17): enables, IDA PMID:17240452
- Klrk1 (killer cell lectin-like receptor subfamily K, member 1): enables, IPI with H60b (has input H60b) PMID:18209064
- Mfsd6 (major facilitator superfamily domain containing 6): enables, IPI with PR:P01902 (has input PR:P01902) PMID:17010536
- Pilrb1 (paired immunoglobin-like type 2 receptor beta 1): enables, IDA (occurs in osteoclast; occurs in mast cell) PMID:18802077
- Tap1 (transporter 1, ATP-binding cassette, sub-family B (MDR/TAP)): enables, IPI with PR:P14427 (has input PR:P14427) PMID:14735325; ISO; IEA
- Tap2 (transporter 2, ATP-binding cassette, sub-family B (MDR/TAP)): contributes to, ISO | enables, ISO
- Tubb5 (tubulin, beta 5 class I): enables, IEA; ISO
- Vcp (valosin containing protein): enables, IDA (occurs in membrane) PMID:12847084

Genes annotated directly: enables, ISO (12):
- H2-Q10 (histocompatibility 2, Q region locus 10)
- Pdia3 (protein disulfide isomerase associated 3)
- H2-Q2 (histocompatibility 2, Q region locus 2)
- H2-T23 (histocompatibility 2, T region locus 23)
- H2-D1 (histocompatibility 2, D region locus 1)
- H2-Q7 (histocompatibility 2, Q region locus 7)
- H2-L (histocompatibility 2, D region locus L)
- H2-Q4 (histocompatibility 2, Q region locus 4)
- Pirb (paired Ig-like receptor B)
- H2-Q1 (histocompatibility 2, Q region locus 1)
- H2-Q6 (histocompatibility 2, Q region locus 6)
- H2-Q8 (histocompatibility 2, Q region locus 8)
